Disease: limited scleroderma
Species: Homo sapiens
Database: Rat Genome Database disease ontology annotations
Description: The least progressive form of SYSTEMIC SCLERODERMA with skin thickening restricted to the face, neck and areas distal to the elbows and/or knees, sparing the trunk. The CREST SYNDROME is a form of limited scleroderma.
Identifier: DOID:1577
Synonyms: limited cutaneous systemic sclerosis; limited systemic scleroderma; limited systemic sclerodermas; limited systemic sclerosis
Parent terms: is a systemic scleroderma
Child terms with annotated genes: CREST syndrome (2)
Evidence codes: IAGP association of genotype and phenotype; IDA direct assay; IEP expression pattern; ISO sequence orthology

Genes annotated directly (13):
- CAV1 (caveolin 1): susceptibility, IAGP PMID:22402147
- CCL2 (C-C motif chemokine ligand 2): ISO PMID:12925209
- CCR2 (C-C motif chemokine receptor 2): ISO PMID:12925209
- FAS (Fas cell surface death receptor): ISO PMID:17102953
- FASLG (Fas ligand): ISO PMID:17102953
- IL2 (interleukin 2): susceptibility, IAGP PMID:17444587
- JAK2 (Janus kinase 2): IEP PMID:20808962
- KDR (kinase insert domain receptor): IEP PMID:19886888
- PGF (placental growth factor): IEP PMID:22461185
- SERPINE1 (serpin family E member 1): ISO PMID:15730388
- STAT4 (signal transducer and activator of transcription 4): susceptibility, IAGP PMID:19286670; IAGP PMID:23755762
- TAP2 (transporter 2, ATP binding cassette subfamily B member): susceptibility, IAGP PMID:16112028
- TOP2A (DNA topoisomerase II alpha): IDA PMID:16180014

Shown not to apply (2):
- STAT4 : no association, IAGP PMID:23755762
- CAV1 : no association, IAGP PMID:22402147

Further genes annotated to more specific terms (2):
CENPC, FBN1
